Gene class: Disease related genes (part 1 of 2)
Species: Homo sapiens
Database: Human Protein Atlas

Genes (4905):
A2ML1, AAAS, AAGAB, AARS1, AARS2, AASS, ABAT, ABCA1, ABCA12, ABCA2, ABCA3, ABCA4, ABCA7, ABCB1, ABCB11, ABCB4, ABCB6, ABCB7, ABCC1, ABCC2, ABCC6, ABCC8, ABCC9, ABCD1, ABCD3,
ABCD4, ABCG5, ABCG8, ABHD11, ABHD12, ABHD16A, ABHD5, ABI1, ABI3BP, ABL1, ABRAXAS1, ACACA, ACAD8, ACAD9, ACADM, ACADS, ACADSB, ACADVL, ACAN, ACAT1, ACBD5, ACD, ACE, ACER3, ACKR3,
ACO2, ACOX1, ACOX2, ACP2, ACP4, ACP5, ACSF3, ACSL4, ACSL6, ACTA1, ACTA2, ACTB, ACTC1, ACTG1, ACTG2, ACTL6A, ACTL6B, ACTL9, ACTN1, ACTN2, ACTN4, ACTRT1, ACVR1, ACVR1B, ACVR2B,
ACVRL1, ACY1, ADA, ADA2, ADAM10, ADAM17, ADAM22, ADAM29, ADAM33, ADAM7, ADAM9, ADAMTS10, ADAMTS13, ADAMTS17, ADAMTS18, ADAMTS2, ADAMTS3, ADAMTSL2, ADAMTSL4, ADAR, ADARB1, ADCY1, ADCY10, ADCY3, ADCY5,
ADCY6, ADD3, ADGRE2, ADGRG1, ADGRG2, ADGRG6, ADGRV1, ADH5, ADIPOQ, ADK, ADNP, ADPRS, ADRA2B, ADSL, ADSS1, AEBP1, AFDN, AFF1, AFF2, AFF3, AFF4, AFG2A, AFG2B, AFG3L2, AFP,
AGA, AGBL1, AGBL5, AGGF1, AGK, AGL, AGO2, AGPAT2, AGPS, AGRN, AGRP, AGT, AGTPBP1, AGTR1, AGXT, AHCY, AHDC1, AHI1, AHR, AHSG, AICDA, AIFM1, AIMP1, AIMP2, AIP,
AIPL1, AIRE, AK1, AK2, AK7, AKAP9, AKR1C2, AKR1C4, AKR1D1, AKT1, AKT2, AKT3, ALAD, ALAS2, ALB, ALDH18A1, ALDH1A3, ALDH2, ALDH3A2, ALDH4A1, ALDH5A1, ALDH6A1, ALDH7A1, ALDOA, ALDOB,
ALG1, ALG11, ALG12, ALG13, ALG14, ALG2, ALG3, ALG6, ALG8, ALG9, ALK, ALKBH8, ALMS1, ALOX12, ALOX12B, ALOX15, ALOX5AP, ALOXE3, ALPK1, ALPK3, ALPL, ALS2, ALX1, ALX3, ALX4,
AMACR, AMBN, AMELX, AMER1, AMH, AMHR2, AMMECR1, AMN, AMPD1, AMPD2, AMPD3, AMT, AMTN, ANAPC1, ANAPC7, ANG, ANGPT1, ANGPT2, ANGPTL3, ANK1, ANK2, ANK3, ANKH, ANKLE2, ANKRD11,
ANKRD17, ANKRD26, ANKS6, ANLN, ANO1, ANO10, ANO3, ANO5, ANO6, ANOS1, ANTXR1, ANTXR2, ANXA11, ANXA2, ANXA5, AOPEP, AP1B1, AP1G1, AP1S1, AP1S2, AP1S3, AP2M1, AP2S1, AP3B1, AP3B2,
AP3D1, AP4B1, AP4E1, AP4M1, AP4S1, AP5Z1, APC, APC2, APCDD1, APCS, APOA1, APOA5, APOB, APOC2, APOC3, APOE, APOL1, APP, APPL1, APPL2, APRT, APTX, AQP2, AQP5, AR,
ARCN1, ARF1, ARFGEF1, ARFGEF2, ARG1, ARHGAP20, ARHGAP26, ARHGAP31, ARHGDIA, ARHGEF1, ARHGEF10, ARHGEF12, ARHGEF18, ARHGEF2, ARHGEF9, ARID1A, ARID1B, ARID2, ARID5B, ARIH1, ARL11, ARL13B, ARL2, ARL2BP, ARL3,
ARL6, ARL6IP1, ARMC2, ARMC5, ARMC9, ARMS2, ARNT2, ARPC1B, ARR3, ARSA, ARSB, ARSG, ARSK, ARSL, ARV1, ARX, ASAH1, ASB10, ASCC1, ASH1L, ASL, ASNS, ASPA, ASPH, ASPM,
ASPN, ASPNAT, ASPRV1, ASPSCR1, ASS1, ASTL, ASXL1, ASXL2, ASXL3, ATAD1, ATAD3A, ATCAY, ATF1, ATF6, ATG16L1, ATG5, ATG7, ATIC, ATL1, ATL3, ATM, ATN1, ATOH7, ATP11A, ATP11C,
ATP13A2, ATP13A3, ATP13A4, ATP1A1, ATP1A2, ATP1A3, ATP2A1, ATP2A2, ATP2B1, ATP2B2, ATP2B3, ATP2C1, ATP5F1A, ATP5F1D, ATP5F1E, ATP5MC3, ATP5MK, ATP6AP1, ATP6AP2, ATP6V0A1, ATP6V0A2, ATP6V0A4, ATP6V1A, ATP6V1B1, ATP6V1B2,
ATP6V1E1, ATP7A, ATP7B, ATP8A2, ATP8B1, ATPAF2, ATR, ATRX, ATXN1, ATXN10, ATXN2, ATXN3, ATXN7, ATXN7L3B, AUH, AURKB, AURKC, AUTS2, AVIL, AVP, AVPR2, AXIN1, AXIN2, AXL, B2M,
B3GALNT2, B3GALT6, B3GAT3, B3GLCT, B4GALNT1, B4GALNT2, B4GALT1, B4GALT7, B4GAT1, B9D1, B9D2, BAAT, BACH2, BAG3, BAG5, BANF1, BANK1, BAP1, BAZ1B, BBIP1, BBS1, BBS10, BBS12, BBS2, BBS4,
BBS5, BBS7, BBS9, BCAP31, BCAS3, BCAS4, BCAT2, BCHE, BCKDHA, BCKDHB, BCKDK, BCL10, BCL11A, BCL11B, BCL2, BCL3, BCL6, BCL7A, BCL7B, BCL9, BCO1, BCOR, BCORL1, BCR, BCS1L,
BDP1, BEAN1, BEST1, BFSP1, BFSP2, BGN, BHLHA9, BICC1, BICD2, BICRA, BIN1, BIRC3, BLK, BLM, BLNK, BLOC1S3, BLOC1S5, BLOC1S6, BLTP1, BLVRA, BMP1, BMP15, BMP2, BMP4, BMPER,
BMPR1A, BMPR1B, BMPR2, BMS1, BNC1, BNC2, BOLA3, BPGM, BPNT2, BPTF, BRAF, BRAT1, BRCA1, BRCA2, BRCC3, BRD3, BRD4, BRDT, BRF1, BRIP1, BRPF1, BRWD3, BSCL2, BSND, BTBD9,
BTD, BTG1, BTG4, BTK, BUB1B, BUD23, C12orf57, C14orf39, C18orf32, C19orf12, C1GALT1C1, C1QA, C1QBP, C1QC, C1QTNF5, C1S, C2, C2CD3, C2orf69, C3, C4A, C4B, C4orf54, C5, C6,
C7, C8A, C8B, C9, C9orf72, CA12, CA2, CA4, CA5A, CA8, CABP2, CABP4, CACNA1A, CACNA1B, CACNA1C, CACNA1D, CACNA1E, CACNA1F, CACNA1G, CACNA1H, CACNA1S, CACNA2D2, CACNA2D4, CACNB2, CACNB4,
CACNG2, CAD, CADM3, CALCRL, CALM1, CALM2, CALM3, CALR, CAMK2A, CAMK2B, CAMK2G, CAMKMT, CAMSAP2, CAMTA1, CANT1, CAPN1, CAPN10, CAPN15, CAPN3, CAPN5, CARD10, CARD11, CARD14, CARD8, CARD9,
CARMIL2, CARS1, CARS2, CASK, CASP10, CASP14, CASP8, CASQ1, CASQ2, CASR, CAST, CAT, CATIP, CATSPER1, CATSPER2, CATSPERT, CAV1, CAV3, CAVIN1, CBFA2T2, CBFA2T3, CBFB, CBL, CBLIF, CBS,
CBX2, CC2D1A, CC2D2A, CCBE1, CCDC134, CCDC174, CCDC22, CCDC28B, CCDC32, CCDC34, CCDC39, CCDC40, CCDC47, CCDC50, CCDC6, CCDC62, CCDC78, CCDC8, CCDC88A, CCDC88C, CCM2, CCN6, CCND1, CCND2, CCNF,
CCNK, CCNO, CCNQ, CCR5, CCT5, CD151, CD164, CD19, CD207, CD24, CD247, CD27, CD274, CD2AP, CD320, CD36, CD3D, CD3E, CD3G, CD4, CD40, CD40LG, CD46, CD55, CD59,
CD70, CD74, CD79A, CD79B, CD81, CD8A, CD96, CDAN1, CDC14A, CDC40, CDC42, CDC42BPB, CDC45, CDC5L, CDC6, CDC73, CDCA7, CDH1, CDH11, CDH15, CDH2, CDH23, CDH3, CDHR1, CDHR3,
CDIN1, CDK10, CDK12, CDK13, CDK19, CDK4, CDK5, CDK5RAP2, CDK6, CDK8, CDK9, CDKAL1, CDKL5, CDKN1B, CDKN1C, CDKN2A, CDKN3, CDON, CDT1, CEACAM16, CEBPA, CEBPE, CEL, CELA2A, CELF2,
CELSR1, CENPE, CENPF, CENPK, CENPT, CEP104, CEP112, CEP120, CEP135, CEP152, CEP164, CEP19, CEP250, CEP290, CEP41, CEP43, CEP55, CEP57, CEP63, CEP78, CEP83, CEP85L, CEP89, CERKL, CERS1,
CERS3, CERT1, CETP, CFAP251, CFAP276, CFAP298, CFAP300, CFAP410, CFAP418, CFAP43, CFAP44, CFAP45, CFAP47, CFAP52, CFAP53, CFAP58, CFAP65, CFAP69, CFAP91, CFB, CFC1, CFD, CFH, CFHR1, CFHR3,
CFHR5, CFI, CFL2, CFP, CFTR, CGNL1, CHAT, CHCHD10, CHCHD2, CHCHD7, CHD1, CHD2, CHD3, CHD4, CHD5, CHD6, CHD7, CHD8, CHEK2, CHI3L1, CHIC2, CHKB, CHM, CHMP1A, CHMP2B,
CHMP4B, CHN1, CHP1, CHRDL1, CHRM2, CHRM3, CHRNA1, CHRNA2, CHRNA3, CHRNA4, CHRNB1, CHRNB2, CHRND, CHRNE, CHRNG, CHST11, CHST14, CHST3, CHST6, CHST8, CHSY1, CHUK, CIB1, CIB2, CIBAR1,
CIC, CIDEA, CIDEC, CIITA, CILK1, CILP, CIROP, CISD2, CIT, CITED2, CIZ1, CKAP2L, CLCC1, CLCF1, CLCN1, CLCN2, CLCN3, CLCN4, CLCN5, CLCN6, CLCN7, CLCNKA, CLCNKB, CLDN1, CLDN10,
CLDN11, CLDN14, CLDN16, CLDN19, CLDN2, CLDN3, CLDN4, CLDN9, CLEC16A, CLEC3B, CLEC7A, CLIC2, CLIC5, CLIP2, CLMP, CLN3, CLN5, CLN6, CLN8, CLP1, CLPB, CLPP, CLPX, CLRN1, CLRN2,
CLTC, CMC4, CNBP, CNGA1, CNGA3, CNGB1, CNGB3, CNKSR2, CNNM2, CNNM4, CNOT1, CNOT2, CNOT3, CNP, CNPY3, CNR1, CNTN1, CNTN2, CNTN4, CNTNAP1, CNTNAP2, CNTRL, COA3, COA5, COA6,
COA7, COA8, COASY, COCH, COG1, COG2, COG5, COG6, COG7, COG8, COL10A1, COL11A1, COL11A2, COL12A1, COL13A1, COL17A1, COL18A1, COL1A1, COL1A2, COL25A1, COL27A1, COL2A1, COL3A1, COL4A1, COL4A2,
COL4A3, COL4A4, COL4A5, COL4A6, COL5A1, COL5A2, COL6A1, COL6A2, COL6A3, COL7A1, COL8A2, COL9A1, COL9A2, COL9A3, COLEC10, COLEC11, COLGALT1, COLQ, COMP, COMT, COPA, COPB1, COPB2, COQ2, COQ4,
COQ5, COQ6, COQ7, COQ8A, COQ8B, COQ9, CORIN, CORO1A, COX10, COX14, COX15, COX16, COX20, COX4I1, COX4I2, COX5A, COX6A1, COX6A2, COX6B1, COX7B, COX8A, COXFA4, CP, CPA6, CPAMD8,
CPAP, CPE, CPLANE1, CPLX1, CPN1, CPOX, CPS1, CPSF1, CPSF3, CPT1A, CPT1C, CPT2, CR2, CRACD, CRADD, CRAT, CRB1, CRB2, CRBN, CREB1, CREB3L1, CREB3L2, CREB3L3, CREBBP, CRELD1,
CRIPT, CRLF1, CRNN, CRPPA, CRTAP, CRTC1, CRX, CRY1, CRYAA, CRYAB, CRYBA1, CRYBA2, CRYBA4, CRYBB1, CRYBB2, CRYBB3, CRYGB, CRYGC, CRYGD, CRYGS, CRYM, CSF1, CSF1R, CSF2RA, CSF2RB,
CSF3R, CSGALNACT1, CSNK1D, CSNK2A1, CSNK2B, CSPP1, CSRP3, CST3, CST6, CSTA, CSTB, CTBP1, CTC1, CTCF, CTDP1, CTH, CTHRC1, CTLA4, CTNNA1, CTNNA2, CTNNA3, CTNNB1, CTNNBL1, CTNND1, CTNND2,
CTNS, CTPS1, CTRC, CTSA, CTSB, CTSC, CTSD, CTSF, CTSK, CTU2, CUBN, CUEDC2, CUL3, CUL4B, CUL7, CUX1, CUX2, CWC27, CWF19L1, CX3CR1, CXCR2, CXCR4, CYB561, CYB5A, CYB5R3,
CYBA, CYBB, CYBC1, CYC1, CYCS, CYFIP2, CYLD, CYP11A1, CYP11B1, CYP11B2, CYP17A1, CYP19A1, CYP1B1, CYP21A2, CYP24A1, CYP26B1, CYP26C1, CYP27A1, CYP27B1, CYP2R1, CYP2U1, CYP3A4, CYP4F2, CYP4F22, CYP4V2,
CYP7B1, D2HGDH, DAAM2, DAB1, DAB2IP, DACT1, DAG1, DAGLA, DALRD3, DAO, DAOA, DARS1, DARS2, DAZ1, DAZ2, DAZ3, DAZ4, DBH, DBN1, DBR1, DBT, DCAF17, DCAF8, DCC, DCDC2,
DCHS1, DCLRE1B, DCLRE1C, DCN, DCPS, DCT, DCTN1, DCX, DCXR, DDB1, DDB2, DDC, DDHD1, DDHD2, DDIT3, DDOST, DDR2, DDRGK1, DDX11, DDX3X, DDX3Y, DDX41, DDX59, DDX6, DEAF1,
DECR1, DEF6, DEFB126, DEGS1, DEK, DENND1A, DENND1B, DENND5A, DEPDC5, DES, DGAT1, DGKE, DGUOK, DHCR24, DHCR7, DHDDS, DHFR, DHH, DHODH, DHPS, DHTKD1, DHX16, DHX30, DHX37, DHX38,
DIABLO, DIAPH1, DIAPH2, DIAPH3, DICER1, DIO1, DIPK2A, DIPK2B, DIS3L2, DISC1, DKC1, DLAT, DLD, DLEC1, DLG3, DLG4, DLL1, DLL3, DLL4, DLST, DLX3, DLX4, DLX5, DMBT1, DMD,
DMGDH, DMP1, DMPK, DMRT1, DMXL2, DNA2, DNAAF1, DNAAF11, DNAAF19, DNAAF2, DNAAF3, DNAAF4, DNAAF5, DNAAF6, DNAH1, DNAH10, DNAH11, DNAH17, DNAH2, DNAH5, DNAH8, DNAH9, DNAI1, DNAI2, DNAI3,
DNAJB11, DNAJB13, DNAJB2, DNAJB6, DNAJC12, DNAJC13, DNAJC15, DNAJC19, DNAJC21, DNAJC3, DNAJC30, DNAJC5, DNAJC6, DNAL1, DNAL4, DNASE1, DNASE1L3, DNASE2, DNHD1, DNM1, DNM1L, DNM2, DNMBP, DNMT1, DNMT3A,
DNMT3B, DOCK2, DOCK3, DOCK6, DOCK7, DOCK8, DOK7, DOLK, DONSON, DPAGT1, DPF2, DPH1, DPH2, DPM1, DPM2, DPM3, DPP10, DPP6, DPY19L2, DPYD, DPYS, DPYSL5, DRAM2, DRC1, DRC2,
DRC4, DRD3, DRD5, DSC2, DSC3, DSE, DSG1, DSG2, DSG3, DSG4, DSP, DSPP, DST, DSTYK, DTNA, DTNBP1, DTYMK, DUOX2, DUOXA2, DUSP6, DUX4, DVL1, DVL3, DYM, DYNC1H1,
DYNC1I2, DYNC2H1, DYNC2I1, DYNC2I2, DYNC2LI1, DYNLT2B, DYRK1A, DYRK1B, DYSF, DZIP1, DZIP1L, EARS2, EBF3, EBP, ECE1, ECEL1, ECHS1, ECM1, EDA, EDAR, EDARADD, EDC3, EDEM3, EDN1, EDN3,
EDNRA, EDNRB, EED, EEF1A2, EEF2, EFEMP1, EFEMP2, EFHC1, EFL1, EFNB1, EFR3A, EFTUD2, EGF, EGFR, EGLN1, EGR2, EHBP1, EHHADH, EHMT1, EI24, EIF2AK1, EIF2AK2, EIF2AK3, EIF2AK4, EIF2B1,
EIF2B2, EIF2B3, EIF2B4, EIF2B5, EIF2S3, EIF3D, EIF3F, EIF4A3, EIF4E, EIF4G1, EIF4H, EIF5A, ELAC2, ELANE, ELF4, ELL, ELMO2, ELMOD3, ELN, ELOVL1, ELOVL4, ELOVL5, ELP1, ELP2, ELP3,
ELP4, EMC1, EMC10, EMD, EMG1, EML1, EML4, EMP2, EMX2, EN1, EN2, ENAM, ENG, ENO3, ENPP1, ENTPD1, EOGT, EOMES, EP300, EPAS1, EPB41, EPB41L1, EPB42, EPCAM, EPG5,
EPHA2, EPHA3, EPHB2, EPHB4, EPHX1, EPM2A, EPO, EPOR, EPRS1, EPS15, EPS8, EPS8L2, EPS8L3, EPX, ERAL1, ERBB2, ERBB3, ERBB4, ERC1, ERCC1, ERCC2, ERCC3, ERCC4, ERCC5, ERCC6,
ERCC6L2, ERCC8, ERF, ERG, ERGIC1, ERLIN1, ERLIN2, ERMARD, ESCO2, ESPN, ESR1, ESR2, ESRP1, ESRRB, ETFA, ETFB, ETFDH, ETHE1, ETV1, ETV6, EVC, EVC2, EVI5, EWSR1, EXOC2,
EXOC6B, EXOC7, EXOC8, EXOSC1, EXOSC2, EXOSC3, EXOSC5, EXOSC8, EXOSC9, EXPH5, EXT1, EXT2, EXTL3, EYA1, EYA4, EYS, EZH2, F10, F11, F12, F13A1, F13B, F2, F5, F7,
F8, F8A1, F8A2, F8A3, F9, FA2H, FADD, FAH, FAM111A, FAM111B, FAM149B1, FAM161A, FAM168A, FAM20A, FAM20C, FAM50A, FAN1, FANCA, FANCB, FANCC, FANCD2, FANCE, FANCF, FANCG, FANCI,
FANCL, FANCM, FAR1, FARS2, FARSA, FARSB, FAS, FASLG, FASTKD2, FAT2, FAT4, FBH1, FBLN1, FBLN5, FBN1, FBN2, FBP1, FBP2, FBXL3, FBXL4, FBXO10, FBXO11, FBXO25, FBXO28, FBXO31,
FBXO32, FBXO38, FBXO43, FBXO7, FBXW11, FBXW4, FCGR2B, FCGR3A, FCHO1, FCN3, FCRL3, FCRL4, FCRL5, FCSK, FDFT1, FDPS, FDX2, FDXR, FECH, FEM1C, FERMT1, FERMT3, FERRY3, FES, FEV,
FEZF1, FGA, FGB, FGD1, FGD4, FGF10, FGF12, FGF13, FGF14, FGF16, FGF17, FGF20, FGF23, FGF3, FGF5, FGF8, FGF9, FGFR1, FGFR1OP2, FGFR2, FGFR3, FGFR4, FGG, FGGY, FGR,
FH, FHIT, FHL1, FHOD3, FIBP, FIG4, FIGLA, FIP1L1, FITM2, FKBP10, FKBP14, FKBP6, FKRP, FKTN, FLAD1, FLCN, FLG, FLG2, FLI1, FLNA, FLNB, FLNC, FLRT3, FLT1, FLT3,
FLT4, FLVCR1, FLVCR2, FMN2, FMO3, FMR1, FN1, FNBP1, FNIP1, FOCAD, FOLR1, FOXC1, FOXC2, FOXD3, FOXE1, FOXE3, FOXF1, FOXG1, FOXJ1, FOXL2, FOXN1, FOXO1, FOXO3, FOXO4, FOXP1,
FOXP2, FOXP3, FOXR1, FOXRED1, FRAS1, FREM1, FREM2, FRG1, FRMD4A, FRMD7, FRMPD4, FRRS1L, FRYL, FRZB, FSCN2, FSHB, FSHR, FSIP2, FSTL3, FTCD, FTH1, FTL, FTO, FTSJ1, FUCA1,
FUS, FUT8, FXN, FXR1, FXYD2, FYB1, FYCO1, FZD2, FZD4, FZD6, G6PC1, G6PC3, G6PD, GAA, GAB1, GABBR2, GABRA1, GABRA2, GABRA5, GABRB1, GABRB2, GABRB3, GABRD, GABRG2, GAD1,
GAL, GALC, GALE, GALK1, GALM, GALNS, GALNT11, GALNT12, GALNT17, GALNT2, GALNT3, GALNTL5, GALT, GAMT, GAN, GANAB, GARS1, GAS2L2, GAS7, GATA1, GATA2, GATA3, GATA4, GATA5, GATA6,
GATAD1, GATAD2B, GATB, GATC, GATM, GBA1, GBA2, GBE1, GCDH, GCGR, GCH1, GCK, GCLC, GCM2, GCNA, GCNT2, GCSH, GDAP1, GDAP2, GDF1, GDF11, GDF15, GDF2, GDF3, GDF5,
GDF6, GDF9, GDI1, GDNF, GEMIN4, GEMIN5, GFAP, GFER, GFI1, GFI1B, GFM1, GFM2, GFPT1, GFRA1, GGCX, GGN, GGPS1, GGT1, GH1, GHR, GHRHR, GHSR, GIGYF2, GIMAP5, GINS1,
GIPC1, GIPC3, GJA1, GJA3, GJA5, GJA8, GJB1, GJB2, GJB3, GJB4, GJB6, GJC2, GK, GLA, GLB1, GLDC, GLDN, GLE1, GLI1, GLI2, GLI3, GLIS2, GLIS3, GLMN, GLRA1,
GLRA2, GLRB, GLRX5, GLS, GLUD1, GLUL, GLYCTK, GM2A, GMNN, GMPPA, GMPPB, GMPS, GNA11, GNAI1, GNAI3, GNAL, GNAO1, GNAQ, GNAS, GNAT1, GNAT2, GNB1, GNB2, GNB3, GNB4,
GNB5, GNE, GNMT, GNPAT, GNPNAT1, GNPTAB, GNPTG, GNRH1, GNRHR, GNS, GOLGA5, GON7, GOPC, GORAB, GOSR2, GOT2, GP1BA, GP1BB, GP6, GP9, GPAA1, GPATCH3, GPC1, GPC3, GPC4,
GPC6, GPD1, GPD1L, GPHN, GPI, GPIHBP1, GPNMB, GPR101, GPR143, GPR161, GPR68, GPR88, GPRASP2, GPSM2, GPT2, GPX4, GPX7, GRAP, GREB1L, GREM1, GREM2, GRHL2, GRHL3, GRHPR, GRIA1,
GRIA2, GRIA3, GRIA4, GRID2, GRIK2, GRIN1, GRIN2A, GRIN2B, GRIN2D, GRIP1, GRK1, GRM1, GRM6, GRM7, GRN, GRXCR1, GRXCR2, GSC, GSDME, GSN, GSR, GSS, GSTZ1, GSX2, GTF2E2,
GTF2H5, GTF2I, GTF2IRD1, GTF2IRD2, GTF2IRD2B, GTPBP2, GTPBP3, GUCA1A, GUCA1ANB-GUCA1A, GUCA1B, GUCY1A1, GUCY2C, GUCY2D, GUF1, GUSB, GYG1, GYS1, GYS2, GZF1, H1-4, H3-3A, H3-3B, H3C1, H3C10, H3C11,
H3C12, H3C2, H3C3, H3C4, H3C6, H3C7, H3C8, H4C1, H4C11, H4C12, H4C13, H4C14, H4C15, H4C16, H4C2, H4C3, H4C4, H4C5, H4C6, H4C8, H4C9, H6PD, HAAO, HABP2, HACD1,
HACE1, HADH, HADHA, HADHB, HAL, HAMP, HARS1, HARS2, HAS2, HAVCR2, HAX1, HBA1, HBA2, HBB, HBG2, HCCS, HCFC1, HCK, HCN1, HCN2, HCN4, HCRT, HDAC10, HDAC4, HDAC6,
HDAC8, HDAC9, HECW2, HELLS, HEPACAM, HEPHL1, HERC1, HERC2, HES7, HESX1, HEXA, HEXB, HFE, HGD, HGF, HGSNAT, HHAT, HIBCH, HID1, HIKESHI, HINT1, HIP1, HIVEP2, HJV, HK1,
HKDC1, HLA-A, HLA-B, HLA-C, HLA-DRB1, HLCS, HLF, HMBS, HMCN1, HMGA1, HMGA2, HMGB3, HMGCL, HMGCS2, HMOX1, HMX1, HNF1B, HNF4A, HNMT, HNRNPA1, HNRNPA2B1, HNRNPDL, HNRNPH2, HNRNPK, HNRNPU,
HOGA1, HOMER2, HOXA11, HOXA13, HOXA2, HOXA9, HOXB1, HOXB13, HOXC13, HOXD10, HOXD13, HP, HPCA, HPD, HPDL, HPGD, HPRT1, HPS1, HPS3, HPS4, HPS5, HPS6, HPSE2, HR, HRAS,
HRG, HRURF, HS2ST1, HS3ST6, HS6ST1, HS6ST2, HSCB, HSD11B1, HSD11B2, HSD17B10, HSD17B3, HSD17B4, HSD3B2, HSD3B7, HSF2BP, HSF4, HSPA1A, HSPA5, HSPA9, HSPB1, HSPB3, HSPB8, HSPBAP1, HSPD1, HSPG2,
HTR1A, HTRA1, HTRA2, HTT, HUWE1, HYAL1, HYCC1, HYDIN, HYLS1, HYOU1, IARS1, IARS2, IBA57, ICOS, IDH1, IDH2, IDH3A, IDH3B, IDS, IDUA, IER3IP1, IFIH1, IFITM5, IFNAR1, IFNAR2,
IFNG, IFNGR1, IFNGR2, IFT122, IFT140, IFT172, IFT27, IFT43, IFT52, IFT54, IFT56, IFT57, IFT74, IFT80, IFT81, IGBP1, IGF1, IGF1R, IGF2, IGFALS, IGFBP7, IGHA1, IGHG1, IGHM, IGHMBP2,
IGLL1, IGSF1, IGSF10, IGSF3, IHH, IKBKB, IKBKG, IKZF1, IKZF3, IKZF5, IL10RA, IL10RB, IL11RA, IL12B, IL12RB1, IL13, IL17F, IL17RA, IL17RC, IL17RD, IL18BP, IL1RAPL1, IL1RN, IL2, IL21,
IL21R, IL23R, IL2RA, IL2RB, IL2RG, IL31RA, IL36RN, IL37, IL4, IL6, IL6R, IL6ST, IL7, IL7R, ILDR1, IMMP2L, IMPA1, IMPDH1, IMPG1, IMPG2, INAVA, INF2, ING1, ING3, INPP5E,
INPP5K, INPPL1, INS, INSL3, INSR, INTS1, INTS8, INTU, INVS, IPO8, IQCB1, IQCE, IQSEC1, IQSEC2, IRAK3, IRAK4, IREB2, IRF1, IRF2BP2, IRF2BPL, IRF3, IRF4, IRF5, IRF6, IRF7,
IRF8, IRF9, IRGM, IRS1, IRS4, IRX5, ISCA1, ISCA2, ISCU, ISG15, ITCH, ITGA2B, ITGA3, ITGA6, ITGA7, ITGA8, ITGAM, ITGB2, ITGB3, ITGB4, ITGB6, ITK, ITM2B, ITPA, ITPR1,
ITPR2, IVD, IVNS1ABP, IYD, JAG1, JAG2, JAGN1, JAK1, JAK2, JAK3, JAM2, JAM3, JAZF1, JPH2, JPH3, JUP, KANK1, KANK2, KANSL1, KARS1, KAT2B, KAT5, KAT6A, KAT6B, KAT8,
KATNB1, KATNIP, KBTBD13, KCNA1, KCNA2, KCNA4, KCNA5, KCNB1, KCNC1, KCNC2, KCNC3, KCND2, KCND3, KCNE1, KCNE2, KCNE3, KCNE5, KCNH1, KCNH2, KCNJ1, KCNJ10, KCNJ11, KCNJ13, KCNJ16, KCNJ18,
KCNJ2, KCNJ5, KCNJ6, KCNJ8, KCNK18, KCNK3, KCNK4, KCNK9, KCNMA1, KCNN2, KCNN3, KCNN4, KCNQ1, KCNQ2, KCNQ3, KCNQ4, KCNQ5, KCNT1, KCNT2, KCNV2, KCTD1, KCTD13, KCTD17, KCTD7, KDELR2,
KDF1, KDM1A, KDM3B, KDM4B, KDM5A, KDM5B, KDM5C, KDM6A, KDM6B, KDR, KDSR, KERA, KHDC3L, KHK, KIAA0319, KIAA0586, KIAA0753, KIAA0825, KIAA1549, KIDINS220, KIF11, KIF14, KIF15, KIF1A, KIF1B,
KIF1C, KIF20A, KIF21A, KIF22, KIF23, KIF2A, KIF3B, KIF4A, KIF5A, KIF5C, KIF7, KIFBP, KIRREL1, KIRREL3, KISS1, KISS1R, KIT, KITLG, KIZ, KL, KLC2, KLF1, KLF11, KLF15, KLF6,
KLHDC8B, KLHL10, KLHL15, KLHL22, KLHL24, KLHL3, KLHL40, KLHL41, KLHL7, KLK4, KLKB1, KLLN, KMT2A, KMT2B, KMT2C, KMT2D, KMT2E, KMT5B, KNG1, KNL1, KNSTRN, KPTN, KRAS, KREMEN1, KRIT1,
KRT1, KRT10, KRT12, KRT13, KRT14, KRT16, KRT17, KRT18, KRT2, KRT25, KRT3, KRT4, KRT5, KRT6A, KRT6B, KRT6C, KRT71, KRT74, KRT75, KRT8, KRT81, KRT83, KRT85, KRT86, KRT9,
KY, KYNU, L1CAM, L2HGDH, LACC1, LAGE3, LAMA1, LAMA2, LAMA3, LAMA4, LAMB1, LAMB2, LAMB3, LAMC2, LAMC3, LAMP2, LAMTOR2, LARGE1, LARP7, LARS1, LARS2, LAS1L, LAT, LAT2, LBR,
LBX1, LCA5, LCAT, LCK, LCP1, LCP2, LCT, LDB3, LDHA, LDHB, LDHD, LDLR, LDLRAP1, LEFTY2, LEMD2, LEMD3, LEP, LEPR, LFNG, LGI1, LGI4, LGR4, LHB, LHCGR, LHFPL5,
LHFPL6, LHX3, LHX4, LIAS, LIFR, LIG1, LIG3, LIG4, LIM2, LIMK1, LIMS2, LINGO1, LINS1, LIPA, LIPC, LIPE, LIPH, LIPN, LIPT1, LIPT2, LITAF, LMAN1, LMAN2L, LMBR1, LMBRD1,
LMBRD2, LMF1, LMNA, LMNB1, LMNB2, LMO1, LMO2, LMOD1, LMOD2, LMOD3, LMX1A, LMX1B, LNP1, LNPK, LONP1, LORICRIN, LOX, LOXHD1, LOXL1, LOXL3, LPAR6, LPIN1, LPIN2, LPL, LPP,
LRAT, LRBA, LRIF1, LRIG2, LRIT3, LRMDA, LRP1, LRP12, LRP2, LRP4, LRP5, LRP6, LRP8, LRPAP1, LRPPRC, LRRC32, LRRC56, LRRC8A, LRRK1, LRRK2, LRSAM1, LRTOMT, LSM11, LSR, LSS,
LTA, LTBP1, LTBP2, LTBP3, LTBP4, LTC4S, LTK, LYL1, LYN, LYRM1, LYRM4, LYRM7, LYSET, LYST, LYZ, LZTFL1, LZTR1, LZTS1, M1AP, MAB21L1, MAB21L2, MACF1, MACROD1, MAD1L1, MAD2L2
